Organism: Saccharomyces cerevisiae S288C
Source: Gene Ontology annotations
Aspect: molecular function
Evidence codes: IEA electronic annotation

Genes annotated directly (1):
- BOR1 (Bor1p): enables, IEA

GO term: solute:inorganic anion antiporter activity
Enables the transfer of a solute or solutes from one side of a membrane to the other according to the reaction: inorganic anion(out) + solute(in) = inorganic anion (in) + solute(out).
Identifier: GO:0005452
Synonyms: inorganic anion exchanger activity
Parent terms: is a antiporter activity
